Organism: Homo sapiens
Source: Harmonizome dataset GeneRIF Biological Term Annotations
Set type: biological term
Association: gene-biological term associations from literature-supported statements describing functions of genes
Measurement: association by literature curation

Genes (938):
ABCA1 ABCG2 ABO ACAN ACD ACE ACKR3 ACKR5 ACTA2 ACTN4 ACTRT1 ACTRT2 ACVR1C ADIPOQ ADIPOR1 ADIPOR2 ADM ADRA1A ADRB3 AGER AGO1 AGO2 AGT AGTR1 AGTR2
AHSG AICDA AIRE AKT1 AKT2 ALB ALDH1A1 ALDH2 ALOX15B ALPI ALYREF AMPH ANAPC5 ANAPC7 ANTXR1 ANXA7 APAF1 APC APOA1 APOA4 APOA5 APOB APOBEC3C APOC1 APOE
APP AR ARF1 ARHGAP17 ARHGDIA ARHGEF2 ARID3A ARR3 ASH2L ATAD3A ATF2 ATG16L1 ATG5 ATG7 ATM ATP6V0A4 ATR ATXN1 AURKA AURKB AVP AXL BAG6 BAK1 BCL10
BCL2 BCL2A1 BCL2L1 BCL2L2 BCL6 BCOR BDNF BDP1 BECN1 BGLAP BGN BID BIRC5 BLOC1S6 BMAL1 BMP2 BMP4 BMP7 BRAF BRAP BRCA1 BRCA2 BRD2 BRD4 BTRC
BUB1 C3 C3AR1 C4A C4B C5 C5AR1 C7 C9 CALCA CALCOCO2 CALCRL CAMLG CARD10 CASP1 CASP8 CAV1 CAV2 CBL CBX1 CBX4 CCAR2 CCDC69 CCK CCL2
CCL20 CCL3 CCN2 CCN4 CCN5 CCND1 CCND2 CCNT1 CCR6 CD14 CD1D CD28 CD4 CD40 CD44 CD5 CD79A CDC16 CDC23 CDC42 CDCA8 CDCP1 CDH1 CDK2 CDKN1A
CDKN2A CDON CDX2 CENPT CENPW CEP290 CERT1 CFB CFH CFP CFTR CGA CHEK2 CHI3L1 CHIT1 CHMP3 CHRM3 CIITA CKMT2 CKS1B CLDN1 CLEC7A CLOCK CLU CNOT1
CNR2 COG6 COL17A1 COL1A1 COMP COPS5 CPEB1 CRB1 CRB2 CRB3 CRCP CRH CRIPTO CRLF2 CRP CRTC2 CRYBB1 CRYGS CSNK1A1 CSTF2 CSTF3 CTCF CTNNB1 CTSB CTSS
CTSZ CUL4A CUL4B CXCL12 CXCL8 CXCR4 CYB5B CYB5R3 CYBA CYBB CYP17A1 CYP4F2 CYTH1 DACT1 DAG1 DAXX DBNL DCLRE1A DCN DDIT3 DDX6 DEFB4A DICER1 DIO2 DIRAS3
DIS3 DKC1 DKK3 DLAT DLD DLG4 DLK1 DMPK DNM1 DNMT1 DNMT3B DOT1L DPP4 DPP8 DPP9 DRD2 DRD4 DROSHA DTNBP1 DYNC1LI1 DYNC1LI2 DYNLL1 DYSF EDC3 EDN1
EDNRA EDNRB EED EEF2K EGF EGFR EGR1 EIF3E EIF3J EIF4A2 EIF4A3 EIF4E EIF4E2 EIF4EBP1 EIF4ENIF1 EIF4G1 ELK3 EMD EMSY ENPP2 EP300 EPC1 EPC2 EPCAM EPO
EPOR ERBB2 ESR1 ESR2 ETS2 ETV5 EXOC2 EXOC6 EXOC7 EXOC8 EXOSC1 EXOSC10 EXOSC2 EXOSC3 EXOSC4 EXOSC5 EXOSC6 EXOSC7 EXOSC8 EXOSC9 EZH2 F11R F13B F2 F2RL1
F8 F9 FABP4 FANCF FANCM FAP FAS FBXO7 FCGR1A FCGR2A FCN1 FGF2 FGFR2 FHL2 FIS1 FKBP3 FLT1 FN1 FOS FOSL1 FOXA1 FOXK2 FOXM1 FSHB FTO
FTSJ3 FYN GABPA GABRE GAL GAS6 GATA1 GATA3 GATA4 GET1 GET3 GGT5 GHR GHRL GHSR GIGYF2 GIT1 GJA3 GJB6 GLI1 GLS GLUL GNB3 GPC3 GPT
GPX4 GRM1 GSK3A GSK3B GSTM1 GSTP1 GZMM HAUS6 HAUS8 HBP1 HCFC1 HDAC1 HDAC2 HDAC6 HEY2 HGF HHIP HIF1A HIP1 HLA-A HLA-DRB1 HMGB1 HMOX1 HNRNPA1 HNRNPC
HNRNPD HNRNPU HP HPS1 HPS4 HRAS HSD11B1 HSP90AA1 HSPA1A HSPA4 HSPA6 HSPA9 HSPB2 HTN3 HTR1B HYAL1 ICAM1 ICOS ID2 IDH1 IFNA1 IFNA2 IFNB1 IFNG IFNW1
IFT57 IGF1 IGF1R IGF2 IGFBP1 IGFBP3 IGFBP5 IKBKB IKBKG IL10 IL11 IL11RA IL12A IL12B IL13 IL16 IL18 IL1A IL1B IL1RAP IL1RN IL21R IL23A IL4 IL4R
IL6 IL6R INS INSL3 INSR IQGAP1 IRAK1 IRAK4 IRF1 IRF4 IRF8 IRF9 IRS1 ISG15 ITGA2B ITGA5 ITGAV ITGB1 ITGB2 ITGB3 ITSN1 JAK1 JAK2 JAK3 JAZF1
JUN JUP KAT2A KCNE1 KCNH2 KCNJ12 KCNJ13 KCNK1 KCNQ1 KDM4B KEAP1 KHDRBS1 KHSRP KIF2A KIT KLK5 KMT2C KNG1 KNTC1 KRAS KTN1 LACRT LAMTOR4 LAMTOR5 LANCL2
LCK LCP2 LDB1 LEP LEPR LGALS1 LGALS3 LIMS1 LIN9 LMNA LMO2 LOX LOXL4 LPAR1 LPAR2 LPO LRP1 LRSAM1 LRWD1 LTB4R2 LTBP2 LTF LY96 LYL1 LYZ
MAGOH MAGOHB MALT1 MAP2K1 MAP2K4 MAP3K14 MAP3K5 MAPK1 MAPK10 MAPK12 MAPK14 MAPK3 MAPK8 MAPK8IP3 MAPKAP1 MAPT MASP1 MASP2 MAVS MBD1 MBD2 MBD3 MBD3L1 MBD3L2 MBL2
MBOAT4 MCL1 MDM2 MECP2 MEN1 MEOX2 MET MGMT MICAL1 MIF MIR107 MIR145 MIR146B MIR17HG MIR182 MIR21 MIR221 MIR449A MIR486-1 MIRLET7G MLH1 MME MMP1 MMP14 MMP19
MMP2 MMP8 MMP9 MMS22L MOAP1 MOK MOV10 MPO MSRA MT-ND1 MTARC1 MTARC2 MTHFR MTOR MUC5AC MUC5B MYB MYBL2 MYBPH MYC MYCN MYD88 MYH9 MYOC MYOD1
NAMPT NANOG NCF2 NCOR1 NCSTN NEDD4 NEDD9 NEK2 NEUROD1 NEWENTRY NFASC NFIC NFKB1 NFKBIZ NGDN NHP2 NLGN1 NLRC5 NLRP3 NOD1 NOD2 NOS3 NOTCH1 NOTCH3 NPM1
NR2C2 NRL NSMCE3 NUCLEOLIN NUP153 NUP214 NUP62 NUP98 OCLN ODF2 OLFML2A OLR1 ORAI1 OSBP OTX2 PARL PARN PARP1 PARP3 PATJ PAX6 PAX8 PCID2 PCNA PDCD1
PDCD6IP PDGFA PDGFRA PDHA1 PDHX PDIA3 PECAM1 PELP1 PER1 PGLYRP3 PGR PGRMC1 PHF19 PIGX PIK3CA PIK3CG PIK3R1 PKD1L2 PKD1L3 PKM PKP1 PKP3 PLAUR PLD1 PLD6
PLEKHA3 PLEKHA8 PLIN2 PLIN3 PLK1 PML PMS2 PNN PNPLA2 PNPT1 POLB POLD3 POLH PON1 PON2 PON3 POSTN POT1 PPA2 PPARG PPFIA1 PPP1CC PRDM2 PRDX4 PRKAA2
PRKCD PRKCZ PRKD2 PRKN PRL PRMT5 PRNP PROC PROCR PRODH PRP4K PRTN3 PSEN1 PSEN2 PSIP1 PSMA8 PTCH1 PTEN PTK2B PTPN1 PTPRC PTTG1 PTX3 PYCARD RAB11A
RAB27A RAB31 RAB3D RAC1 RAC2 RACK1 RAD18 RAD50 RAD9A RAF1 RAMP1 RAMP2 RAMP3 RANBP2 RARA RARRES2 RASSF1 RB1 RBP4 RBP5 RECQL RECQL4 RELA RELN RET
RETN RGMA RHD RHEB RHEBP1 RHOA RHOB RICTOR RIGI RIPK1 RLBP1 RNASE3 RNF31 RNF4 ROCK1 RPS10 RPS6KB1 RPSA RRP1B RUNX1 RUVBL1 RUVBL2 RXFP2 S1PR1 SALL4
SAP18 SAV1 SCN5A SDC1 SDC4 SDHB SEC23A SEC23B SEL1L SEM1 SENP6 SERPINE1 SERPINF1 SERPING1 SERPINH1 SFTPA1 SFTPD SHH SIPA1 SIRT1 SLC19A1 SLC22A1 SLC22A2 SLC22A3 SLC2A1
SLC2A3 SLC2A4 SLC4A1 SLC6A3 SLC6A4 SLCO1A2 SLCO2B1 SLPI SMAD2 SMAD3 SMARCA4 SMARCB1 SMC5 SMC6 SMO SNAI1 SNCA SNCAIP SOCS1 SOCS3 SOD1 SOST SOX2 SOX9 SP1
SP100 SPDYC SPHKAP SPOP SRC SRI ST6GAL1 STAMBP STAR STAT1 STAT2 STAT3 STIM1 STK11 STK3 STOM STX5 SUMO1 SUMO3 SUN1 SUZ12 SYK SYNGAP1 TAB2 TAB3
TACR1 TAF15 TARBP2 TARDBP TAS2R14 TBP TBX5 TCF12 TCF3 TCP1 TEK TENT2 TERC TERF1 TERF2 TERF2IP TERT TFPI TGFB1 TGOLN2 THBD THBS1 THRB TIA1 TIAM1
TIE1 TIMP1 TINF2 TJP1 TLR1 TLR10 TLR2 TLR3 TLR4 TLR6 TM4SF1 TMC6 TMC8 TMEM59 TMPO TNF TNFAIP3 TNFAIP6 TNFAIP8 TNFRSF10B TNFRSF11B TNFSF10 TNFSF11 TOMM5 TOMM6
TOMM7 TONSL TOPBP1 TP53 TP53BP1 TP63 TPH1 TPI1 TPX2 TRA TRADD TRAF6 TRD TRIM28 TRIM5 TRPC6 TRPM7 TRPM8 TRPV6 TSC1 TSC2 TTN TUBG1 TUT4 TUT7
TXLNA TXNIP TYK2 UBAC1 UCHL1 UHRF1 UMPS URI1 UROD USF2 USP19 USP8 VCAM1 VCAN VCP VDR VEGFA VHL VMP1 VPS4A WASF1 WDR5 WIPI1 WIPI2 WNT5A
WRAP53 WWTR1 XBP1 XIST XPO1 YAP1 YBX1 YWHAE ZAP70 ZEB1 ZIC2 ZNF148 ZNF469

Set: components
